Positive Regulation of Receptor Clustering (GO:1903911)
Homo sapiens, Enrichr library GO Biological Process 2026

Set type: genes annotated to a Gene Ontology biological process
Resource: http://www.geneontology.org/

Genes (9):
- CD81 (CD81 molecule)
- LARGE1 (LARGE xylosyl- and glucuronyltransferase 1)
- ZDHHC2 (zDHHC palmitoyltransferase 2)
- LAMC1 (laminin subunit gamma 1)
- LAMA1 (laminin subunit alpha 1)
- LAMB1 (laminin subunit beta 1)
- DAG1 (dystroglycan 1)
- MESD (mesoderm development LRP chaperone)
- TNFAIP6 (TNF alpha induced protein 6)
